# protein localization to cytoskeleton

Organism: Xenopus tropicalis
Source: Gene Ontology annotations
Aspect: biological process
Evidence codes: IBA biological aspect of ancestor

A process in which a protein is transported to, or maintained in, a location within the cytoskeleton.

Genes annotated directly (1):
- sack1h (scaffolding CK1 anchoring protein H): involved in, IBA

Further genes annotated to more specific terms (21):
mapre3, ush1c, luzp1, sack1d, cep192, anks4b, stil, ccdc14, filip1l, gas2l2, filip1, cttnbp2nl, gas2l1, KIAA0753, mid2, mid1, c2cd3, mapre2, mapre1, cep78, pcm1

Identifier: GO:0044380
Synonyms: protein localisation to cytoskeleton
Parent terms: is a protein localization to organelle
Child terms with annotated genes: protein localization to microtubule cytoskeleton (15); protein localization to actin cytoskeleton (6)
